Panel: Prepair 1000+ (part 6 of 6)
Species: Homo sapiens
Database: PanelApp Australia gene panels (green: diagnostic grade; amber: borderline; red: low evidence)
Description: This panel was originally developed as part of the Australian Reproductive Genetic Carrier Screening Research Project, also known as Mackenzie’s Mission (Kirk et al 2020; PMID: 32678339). It has been further revised by Victorian Clinical Genetics Services based on research findings and experience of the clinical and laboratory teams. Genes included are associated with conditions that have an onset in childhood, are able to be screened using existing technology, have a severe impact on the affected individual, and have limited and/or burdensome treatment. Genes associated with treatable conditions are only included if the conditions are not covered by newborn screening in Australia. Please note only Green genes are analysed and reported.
Parent terms: is a Screening

Genes on the panel, continued:
- AQP2 (aquaporin 2): green, (biallelic; Diabetes insipidus, nephrogenic, type 2 MIM# 125800) PMID:7537761 PMID:11536078
- SH2D1A: green, (x-linked; Lymphoproliferative syndrome, X-linked, 1, 308240 (3)) PMID:6306053 PMID:9771704
- LDHB: red, (biallelic; Lactate dehydrogenase-B deficiency, MIM# 614128) PMID:6383647
- POLG: green, (biallelic; Mitochondrial DNA depletion syndrome 4A (Alpers type), MIM# 203700; Mitochondrial DNA depletion syndrome 4B (MNGIE type), MIM#613662)
- DNAAF4: green, (biallelic; Ciliary dyskinesia, primary, 25, 615482 (3)) PMID:23872636
- NIPAL4: green, (biallelic; Ichthyosis, congenital, autosomal recessive 6 MIM#612281) PMID:15317751 PMID:17557927
- ORAI1: green, (biallelic; Immunodeficiency 9, MIM#612782) PMID:31448844 PMID:38982518
- SEMA4A: red, (biallelic; Cone-rod dystrophy 10, 610283; Retinitis pigmentosa 35, 610282) PMID:16199541 PMID:28805479
- WNT7A: green, (biallelic; Fuhrmann syndrome MIM#228930; Ulna and fibula, absence of, with severe limb deficiency MIM#276820) PMID:16826533 PMID:23922166
- RAB23 (RAB23, member RAS oncogene family): green, (biallelic; Carpenter syndrome, 201000 (3))
- OPN1LW (opsin 1, long wave sensitive): red, (x-linked; Blue cone monochromacy, MIM#303700; Colorblindness, protan, MIM#303900) PMID:25168334 PMID:32860923
- CDH11: green, (biallelic; Elsahy-Waters syndrome MIM#211380) PMID:29271567
- TUFM: green, (biallelic; Combined oxidative phosphorylation deficiency 4, 610678 (3)) PMID:26741492 PMID:17160893
- AHI1: green, (biallelic; Joubert syndrome 3 MIM#608629; Retinitis pigmentosa) PMID:16155189 PMID:20301500
- PSAP (prosaposin): green, (biallelic; Metachromatic leukodystrophy due to SAP-b deficiency, MIM#249900) PMID:10682309 PMID:30632081
- DNAJC12: green, (biallelic; Hyperphenylalaninemia, mild, non-BH4-deficient, MIM#617384)
- PLP1: green, (x-linked; Pelizaeus-Merzbacher disease MIM#312080, Pelizeaus-Merzbacher spectrum disorder MONDO:0010714; Spastic paraplegia 2, X-linked MIM#312920, hereditary spastic par) PMID:20301361 PMID:22343157
- TH: green, (biallelic; Segawa syndrome, recessive, MIM# 605407)
- CCDC8: green, (biallelic; 3-M syndrome 3, 614205 (3)) PMID:21737058
- SLC25A15: green, (biallelic; Hyperornithinaemia-hyperammonaemia-homocitrullinemia syndrome, MIM#238970) PMID:10369256 PMID:19242930
- SSR4 (signal sequence receptor subunit 4): green, (x-linked; Congenital disorder of glycosylation, type Iy MIM#300934) PMID:4218363 PMID:26264460
- IBA57: green, (biallelic; Multiple mitochondrial dysfunctions syndrome 3 MIM#615330) PMID:23462291 PMID:25971455
- PYROXD1 (pyridine nucleotide-disulphide oxidoreductase domain 1): green, (biallelic; Myopathy, myofibrillar, 8 MIM#617258) PMID:30345904 PMID:30515627
- FGB (fibrinogen beta chain): green, (biallelic; Afibrinogenemia, congenital, 202400 (3))
- CLDN1: green, (biallelic; Ichthyosis, leukocyte vacuoles, alopecia, and sclerosing cholangitis, 607626 (3)) PMID:11889141 PMID:12164927
- SYP: green, (x-linked; Intellectual developmental disorder, X-linked 96 (MIM#300802)) PMID:23966691 PMID:19377476
- CYP2U1: green, (biallelic; Spastic paraplegia 56, autosomal recessive MIM#615030) PMID:23176821 PMID:32006740
- SLC2A2: green, (biallelic; Fanconi-Bickel syndrome, MIM# 227810) PMID:30950137 PMID:22145468
- MASP1: green, (biallelic; 3MC syndrome 1, MIM# 257920) PMID:26789649 PMID:21258343
- CDK10 (cyclin dependent kinase 10): green, (biallelic; Al Kaissi syndrome, 617694 (3), Autosomal recessive) PMID:28886341 PMID:29130579
- CYB5R3: green, (biallelic; Methemoglobinaemia, type II (MIM# 250800)) PMID:31898843 PMID:38303731
- ALOXE3: green, (biallelic; Ichthyosis, congenital, autosomal recessive 3 (MIM#606545))
- EPM2A: green, (biallelic; Epilepsy, progressive myoclonic 2A (Lafora), 254780 (3)) PMID:9771710 PMID:9931343
- SACS: green, (biallelic; Spastic ataxia, Charlevoix-Saguenay type, MIM#270550) PMID:10655055 PMID:14718706
- CLCF1: green, (biallelic; Cold-induced sweating syndrome 2, 610313 (3)) PMID:16782820 PMID:21370513
- EIF2B3: green, (biallelic; Leukoencephalopathy with vanishing white matter 3, with or without ovarian failure MIM#620313) PMID:11835386 PMID:19158808
- ZMYND10: green, (biallelic; Ciliary dyskinesia, primary, 22 (MIM#615444)) PMID:23891471 PMID:23891469
- PEX5: green, (biallelic; Peroxisome Biogenesis Disorder, MONDO:0019234) PMID:21031596 PMID:7719337
- KIF7: green, (biallelic; Al-Gazali-Bakalinova syndrome MIM#607131; Hydrolethalus syndrome 2 MIM#614120) PMID:21552264 PMID:36580738
- SLC39A8: green, (biallelic; Congenital disorder of glycosylation, type IIn MIM#616721) PMID:37023243 PMID:26637978
- AFF2 (ALF transcription elongation factor 2): amber, (x-linked; Intellectual disability, X-linked, FRAXE type 309548) PMID:35431806 PMID:8334699
- NR0B1: green, (x-linked; Adrenal hypoplasia, congenital, MIM#300200) PMID:19508677 PMID:26030781
- LTBP4: green, (biallelic; Cutis laxa, autosomal recessive, type IC, #613177) PMID:26866239 PMID:22829427
- TXNL4A: green, (biallelic; Burn-McKeown syndrome, MIM#608572) PMID:25434003 PMID:34713892
- PMPCA: green, (biallelic; Spinocerebellar ataxia 2, MIM#213200) PMID:25808372 PMID:26657514
- TAP1: green, (biallelic; MHC class I deficiency 1, MIM #604571) PMID:30189467 PMID:10074494
- COL6A2: green, (biallelic; Bethlem myopathy 1B, MIM# 620725; Ullrich congenital muscular dystrophy 1B, MIM# 620727)
- VKORC1: red, (biallelic; Vitamin K-dependent clotting factors, combined deficiency of, 2, MIM#607473) PMID:12704386 PMID:14765194
- NDUFAF6: green, (biallelic; Leigh syndrome MONDO:0009723; Mitochondrial complex I deficiency, nuclear type 17 MIM#618239) PMID:30642748 PMID:18614015
- LAT: green, (biallelic; Immunodeficiency 52, MIM#	617514) PMID:27353087 PMID:27522155
- LMNA: green, (biallelic; Mandibuloacral dysplasia, MIM# 248370) PMID:15148145 PMID:18551513
- SOST: green, (biallelic; Sclerosteosis 1, OMIM#269500,MONDO:0010016) PMID:35160258 PMID:21221996
- LYST: green, (biallelic; Chediak-Higashi syndrome MIM#214500) PMID:8896560 PMID:9215680
- HJV (hemojuvelin BMP co-receptor): green, (biallelic; Haemochromatosis, type 2A, 602390 (3))
- CHRNG: green, (biallelic; Escobar syndrome (MIM# 265000); Multiple pterygium syndrome, lethal type, (MIM# 253290)) PMID:16826520 PMID:16826531
- RARS1: green, (biallelic; Leukodystrophy, hypomyelinating, 9, MIM#616140) PMID:31814314 PMID:28905880
- ACTA1: green, (biallelic; Myopathy, congenital, with fiber-type disproportion 1, 255310 (3)) PMID:19562689
- KNL1: green, (biallelic; Microcephaly 4, primary, autosomal recessive, MIM# 604321; MONDO:0011437) PMID:26626498 PMID:22983954
- RAB3GAP1: green, (biallelic; Warburg micro syndrome 1, 600118 (3))
- DGAT1: green, (biallelic; Diarrhoea 7, protein-losing enteropathy type, MIM# 615863; congenital diarrhoea 7 with exudative enteropathy MONDO:0014375) PMID:33261563 PMID:32786057
- SLC26A3: green, (biallelic; Diarrhoea 1, secretory chloride, congenital MIM#214700) PMID:31325522 PMID:19861545
- STAT1: green, (biallelic; Immunodeficiency 31B, mycobacterial and viral infections, autosomal recessive MIM#613796; Immunodeficiency 31B MONDO:0013427) PMID:12590259 PMID:16585605
- CCNO (cyclin O): green, (biallelic; Ciliary diskinesia, primary, 29, MIM#615872) PMID:24747639 PMID:31765523
- SPART: green, (biallelic; Troyer syndrome (MIM#275900); SPG20) PMID:31535723 PMID:28875386
- AGBL5: green, (biallelic; Retinitis pigmentosa 75, 617023) PMID:26720455 PMID:26355662
- NPC2: green, (biallelic; Niemann-pick disease, type C2, MIM#607625) PMID:29625568 PMID:17470133
- ACAT1: green, (biallelic; Alpha-methylacetoacetic aciduria, MIM#203750) PMID:17236799 PMID:1715688
- CERKL: amber, (biallelic; Retinitis pigmentosa 26 (MIM#608380)) PMID:33322828
- SIL1 (SIL1 nucleotide exchange factor): green, (biallelic; Marinesco-Sjogren syndrome MIM#248800) PMID:24176978 PMID:16282977
- CDH3: green, (biallelic; Ectodermal dysplasia, ectrodactyly, and macular dystrophy, MIM# 225280; Hypotrichosis, congenital, with juvenile macular dystrophy, MIM# 601553) PMID:11544476 PMID:15805154
- GPHN: green, (biallelic; Molybdenum cofactor deficiency C, 615501 (3)) PMID:22040219 PMID:11095995
- ATP6AP1: green, (x-linked; Immunodeficiency 47, MIM#300972) PMID:27231034 PMID:32048120
- STRADA: green, (biallelic; Polyhydramnios, megalencephaly, and symptomatic epilepsy MIM#611087) PMID:17522105 PMID:27170158
- TTN: green, (biallelic; TTN-related myopathy MONDO:0100175) PMID:12145747 PMID:17444505
- YIF1B: green, (biallelic; Kaya-Barakat-Masson syndrome, MIM# 619125) PMID:32006098 PMID:26077767
- GM2A: green, (biallelic; GM2-gangliosidosis, AB variant MIM #272750) PMID:28417072 PMID:28192816
- PIP5K1C: amber, (biallelic; Lethal congenital contractural syndrome 3, 611369 (3)) PMID:17701898 PMID:38491417
- OTULIN (OTU deubiquitinase with linear linkage specificity): green, (biallelic; Autoinflammation, panniculitis, and dermatosis syndrome, autosomal recessive MIM#617099) PMID:27523608 PMID:27559085
- HBB: green, (biallelic; Thalassemias, beta-, 613985; Sickle cell anaemia, MIM# 603903)
- PUS1: green, (biallelic; Myopathy, lactic acidosis, and sideroblastic anemia 1, MIM# 600462) PMID:25227147 PMID:17056637
- CTSA: green, (biallelic; Galactosialidosis MIM#256540) PMID:8968752 PMID:18391110
- TRAC: red, (biallelic; Immunodeficiency 7, TCR-alpha/beta deficient, 615387 (3))
- ASS1: green, (biallelic; Citrullinaemia MIM# 215700) PMID:25135652 PMID:15334737
- LZTFL1: green, (biallelic; Bardet-Biedl syndrome 17 MIM#615994; MONDO:0014445) PMID:22510444 PMID:23692385
- SLC16A1: green, (biallelic; Monocarboxylate transporter 1 deficiency, MIM#616095) PMID:25390740 PMID:20301549
- ALS2: green, (biallelic; ALS2-related motor neuron disease (MONDO:0100227)) PMID:24315819 PMID:12601111
- HMGCL: green, (biallelic; HMG-CoA lyase deficiency, MIM# 246450)
- CLN6: green, (biallelic; Ceroid lipofuscinosis, neuronal 6, 601780 (3)) PMID:30561534
- ABCA12: green, (biallelic; Ichthyosis, congenital, autosomal recessive 4A, 601277 (3))
- STIL: green, (biallelic; Microcephaly 7, primary, (MIM# 612703)) PMID:19215732 PMID:22989186
- COG6: green, (biallelic; Congenital disorder of glycosylation, type IIl, 614576 (3)) PMID:20605848 PMID:23430903
- LCAT: red, (biallelic; Norum disease, MIM#245900; Fish-eye disease, MIM# 136120) PMID:30720493 PMID:6624548
- UQCRC2: amber, (biallelic; Mitochondrial complex III deficiency, nuclear type 5, 615160 (3)) PMID:28275242 PMID:33865955
- PEX7: green, (biallelic; Peroxisome biogenesis disorder 9B, MIM# 614879; Rhizomelic chondrodysplasia punctata, type 1, MIM# 215100) PMID:11781871 PMID:12522768
- LAMC3: green, (biallelic; Cortical malformations, occipital, MIM #614115) PMID:34354730 PMID:21572413
- TELO2 (telomere maintenance 2): green, (biallelic; You-Hoover-Fong syndrome, MIM#616954) PMID:28944240 PMID:27132593
- ARPC1B: green, (biallelic; Immunodeficiency 71 with inflammatory disease and congenital thrombocytopenia MIM#617718) PMID:36708766 PMID:33679784
- TCIRG1: green, (biallelic; Osteopetrosis, autosomal recessive 1 MIM#259700) PMID:34624559 PMID:34210262
- FERMT1: green, (biallelic; Kindler syndrome, MIM#173650) PMID:26937547
- CUL7: green, (biallelic; 3-M syndrome 1, MIM#273750) PMID:16142236 PMID:19225462
- TRDN: green, (biallelic; Cardiac arrhythmia syndrome, with or without skeletal muscle weakness MIM#615441; Catecholaminergic polymorphic ventricular tachycardia MONDO:0017990) PMID:31983240 PMID:25922419
- OSGEP: green, (biallelic; Galloway-Mowat syndrome 3, MIM# 617729) PMID:28805828 PMID:28272532
- VARS2: green, (biallelic; Combined oxidative phosphorylation deficiency 20 MIM#615917) PMID:31064326
- SP110: green, (biallelic; Hepatic venoocclusive disease with immunodeficiency, 235550 (3)) PMID:20301448 PMID:16648851
- SLC6A8: green, (x-linked; Cerebral creatine deficiency syndrome 1, MIM#300352) PMID:11326334 PMID:11898126
- ABAT: green, (biallelic; GABA-transaminase deficiency, 613163 (3)) PMID:25738457
- HGSNAT: green, (biallelic; Mucopolysaccharidosis type IIIC (Sanfilippo C), MIM#252930) PMID:32770643
- GYS2: red, (biallelic; Glycogen storage disease 0, liver, 240600 (3)) PMID:18341095 PMID:32395408
- UQCRQ: red, (biallelic; Mitochondrial complex III deficiency, nuclear type 4, 615159 (3)) PMID:18439546
- CLCN5: green, (x-linked; Dent disease, MIM#300009)
- CEP78: green, (biallelic; Cone-rod dystrophy and hearing loss, MIM#617236) PMID:35240912
- TUSC3: green, (biallelic; Intellectual developmental disorder, autosomal recessive 7 MIM#611093) PMID:18452889 PMID:18455129
- ABCB4: green, (biallelic; Cholestasis, progressive familial intrahepatic 3 MIM#602347) PMID:17726488
- GTPBP3: green, (biallelic; Combined oxidative phosphorylation deficiency 23 MIM#616198) PMID:34276756 PMID:25434004
- B3GAT3: green, (biallelic; Multiple joint dislocations, short stature, craniofacial dysmorphism, and congenital heart defects, 245600 (3)) PMID:31988067
- MTM1: green, (x-linked; Myopathy, centronuclear, X-linked MIM#310400) PMID:10790201
- MALT1: green, (biallelic; Immunodeficiency 12 MIM#615468) PMID:3727036 PMID:24332264
- HPS3: green, (biallelic; Hermansky-Pudlak syndrome 3 MIM#614072) PMID:11455388 PMID:31880485
- AGRN: green, (biallelic; Myasthenic syndrome, congenital, 8, with pre- and postsynaptic defects, 615120 (3)) PMID:19631309 PMID:22205389
- MTRFR: green, (biallelic; Combined oxidative phosphorylation deficiency 7, MIM# 613559; Spastic paraplegia 55, autosomal recessive, MIM#615035) PMID:23188110 PMID:24080142
- DHCR24: green, (biallelic; Desmosterolosis, 602398 (3)) PMID:33524375 PMID:21671375
- MTHFD1 (methylenetetrahydrofolate dehydrogenase, cyclohydrolase and formyltetrahydrofolate synthetase 1): green, (biallelic; Combined immunodeficiency and megaloblastic anaemia with or without hyperhomocysteinemia, 617780 (3), Autosomal recessive) PMID:32414565 PMID:19033438
- F2: green, (biallelic; Dysprothrombinaemia, 613679; Hypoprothrombinaemia (MIM#613679))
- TSEN2: green, (biallelic; Pontocerebellar hypoplasia type 2B, MIM #612389) PMID:23562994 PMID:20952379
- HSPG2: green, (biallelic; Schwartz-Jampel syndrome, type 1, MIM# 255800; Dyssegmental dysplasia, Silverman-Handmaker type, MIM# 224410) PMID:37761893
- SNORD118: red, (biallelic; Leukoencephalopathy, brain calcifications, and cysts, 614561 (3), Autosomal recessive) PMID:32361877 PMID:33029936
- GFPT1: green, (biallelic; Myasthenia, congenital, 12, with tubular aggregates, MIM#610542) PMID:21310273 PMID:30635494
- COL7A1: green, (biallelic; Epidermolysis bullosa dystrophica, MIM#226600) PMID:31670143 PMID:32506467
- HMGCS2: green, (biallelic; HMG-CoA synthase-2 deficiency, 605911 (3)) PMID:25778941 PMID:9337379
- ALG8: green, (biallelic; Congenital disorder of glycosylation, type Ih, 608104 (3)) PMID:35716054 PMID:36574950
- ACAD9: green, (biallelic; Mitochondrial complex I deficiency due to ACAD9 deficiency, 611126 (3)) PMID:30025539 PMID:26475292
- RARS2: green, (biallelic; Pontocerebellar hypoplasia, type 6, MIM#611523) PMID:38009286 PMID:29881806
- GMPPA: green, (biallelic; Alacrima, achalasia, and impaired intellectual development syndrome (MIM#615510)) PMID:24035193 PMID:28574218
- CYBB (cytochrome b-245 beta chain): green, (x-linked; Chronic granulomatous disease, X-linked, 306400 (3)) PMID:2556453 PMID:1710153
- B3GALNT2: green, (biallelic; Muscular dystrophy-dystroglycanopathy (congenital with brain and eye anomalies, type A, 11, 615181 (3)) PMID:35338537 PMID:38585583
- LMBRD1: green, (biallelic; Methylmalonic aciduria and homocystinuria, cblF type, MIM#277380) PMID:19136951
- BTD: amber, (biallelic; Biotinidase deficiency (MIM#253260)) PMID:16435182 PMID:20301497
- ECHS1: green, (biallelic; Mitochondrial short-chain enoyl-CoA hydratase 1 deficiency, 616277 (3)) PMID:32642440
- DYNC2I1: green, (biallelic; Short-rib thoracic dysplasia 8 with or without polydactyly, 615503 (3)) PMID:23910462 PMID:29271569
- GNPTG: green, (biallelic; Mucolipidosis III gamma, MIM# 252605) PMID:10712439
- TMEM216: green, (biallelic; Joubert syndrome 2, MIM#608091; Meckel syndrome 2, MIM#603194) PMID:20512146
- RSPH9 (radial spoke head component 9): green, (biallelic; Ciliary dyskinesia, primary, 12, MIM#612650) PMID:25789548 PMID:22384920
- DRC4: green, (biallelic; Ciliary dyskinesia, primary, 33 MIM#616726) PMID:38873586 PMID:26387594
- TCTN3: green, (biallelic; Joubert syndrome 18, MIM# 614815; MONDO:0013896) PMID:22883145 PMID:32139166
- SUCLG1: green, (biallelic; Mitochondrial DNA depletion syndrome 9 (encephalomyopathic type with methylmalonic aciduria), 245400 (3)) PMID:20693550
- CFD (complement factor D): green, (biallelic; Complement factor D deficiency, MIM# 613912) PMID:11457876 PMID:16527897
- C3: green, (biallelic; C3 deficiency, MIM#613779) PMID:15781264 PMID:1944729
- LRBA: green, (biallelic; Immunodeficiency, common variable, 8, with autoimmunity MIM#614700) PMID:22608502 PMID:22721650
- ELP2: green, (biallelic; Intellectual developmental disorder, autosomal recessive 58, MIM# 617270) PMID:21937992 PMID:25847581
- FA2H: green, (biallelic; Spastic paraplegia 35, autosomal recessive, 612319 (3)) PMID:31135052 PMID:31837835
- PGM3: green, (biallelic; Immunodeficiency 23, 615816 (3)) PMID:31231132 PMID:33098103
- ITGB4: green, (biallelic; Epidermolysis bullosa, junctional, with pyloric atresia, 226730 (3)) PMID:32017015 PMID:11328943
- MCCC1: red, (biallelic; 3-Methylcrotonyl-CoA carboxylase 1 deficiency (MIM#210200)) PMID:31730530
- FANCG: green, (biallelic; Fanconi anemia, complementation group G, 614082 (3)) PMID:9806548 PMID:12552564
- NECTIN1: green, (biallelic; Cleft lip/palate-ectodermal dysplasia syndrome, 225060 (3)) PMID:25913853 PMID:10932188
- JAGN1: green, (biallelic; Severe congenital neutropenia 6, MIM# 616022) PMID:25129144 PMID:37528877
- F11: red, (both monoallelic and biallelic (but biallelic mutations cause a more severe disease form); Factor XI deficiency, autosomal recessive, (MIM#612416)) PMID:18446632 PMID:15026311
- MYO7A: green, (biallelic; Usher syndrome, type 1B, MIM# 276900) PMID:29400105 PMID:8160750
- MUSK: green, (biallelic; Fetal akinesia deformation sequence 1 MIM#208150; Myasthenic syndrome, congenital, 9, associated with acetylcholine receptor deficiency MIM#616325) PMID:25537362 PMID:25612909
- MKS1: green, (biallelic; Bardet-Biedl syndrome 13 MIM#615990; Joubert syndrome 28 MIM#617121) PMID:17377820 PMID:24886560
- GSS: green, (biallelic; Glutathione synthetase deficiency, 266130 (3))
- DLL3: green, (biallelic; Spondylocostal dysostosis 1, autosomal recessive, MIM# 277300; MONDO:0020692) PMID:10742114 PMID:12746394
- MOCS2: green, (biallelic; Molybdenum cofactor deficiency B, 252160 (3)) PMID:10053004 PMID:31848698
- HAMP: green, (biallelic; Haemochromatosis, type 2B MIM#613313) PMID:12469120 PMID:12490283
- PCDH15: green, (biallelic; Usher syndrome, type 1F, MIM# 602083) PMID:11398101 PMID:11487575
- NKX6-2: green, (biallelic; Spastic ataxia 8, autosomal recessive, with hypomyelinating leukodystrophy MIM#617560) PMID:28575651 PMID:15601927
- C2CD3: green, (biallelic; Orofaciodigital syndrome XIV, MIM# 615948; MONDO:0014413) PMID:24997988 PMID:26477546
- ROR2: green, (biallelic; Robinow syndrome, autosomal recessive MIM# 268310)
- SPAG1: green, (biallelic; Ciliary dyskinesia, primary, 28, 615505 (3)) PMID:24055112 PMID:32502479
- ARL6: green, (biallelic; Bardet-Biedl syndrome 3, MIM# 600151) PMID:15258860 PMID:32361989
- INPPL1: green, (biallelic; Opsismodysplasia MIM #258480) PMID:23273569 PMID:23273567
- HYDIN: green, (biallelic; Ciliary dyskinesia, primary, 5, 608647 (3)) PMID:23022101 PMID:28441829
- PEX12: green, (biallelic; Peroxisome biogenesis disorder 3A (Zellweger), MIM#614859; Peroxisome biogenesis disorder 3B, MIM#266510)
- NSUN2: green, (biallelic; Intellectual developmental disorder, autosomal recessive 5, MIM# 611091) PMID:22541559 PMID:22541562
- LARS1: green, (biallelic; Infantile liver failure syndrome 1, MIM# 615438) PMID:22607940 PMID:30349989
- CFL2: green, (biallelic; Nemaline myopathy 7, autosomal recessive, 610687 (3)) PMID:29457652 PMID:17160903
- IFT140: green, (biallelic; Short-rib thoracic dysplasia 9 with of without polydactyly (MIM#266920)) PMID:22503633 PMID:23418020
- WDR81: green, (biallelic; Cerebellar ataxia, mental retardation, and dysequilibrium syndrome 2 MIM#610185, MONDO:0012430; Hydrocephalus, congenital, 3, with brain anomalies MIM#617967, M) PMID:28556411 PMID:21885617
- TRAPPC9: green, (biallelic; Intellectual developmental disorder, autosomal recessive 13 MIM#613192) PMID:30853973
- POLA1: green, (x-linked; Pigmentary disorder, reticulate, with systemic manifestations, X-linked, MIM#301220; Van Esch-O'Driscoll syndrome, MIM #301030) PMID:27019227 PMID:31006512
- MMAA: green, (biallelic; Methylmalonic aciduria, vitamin B12-responsive, MIM#251100)
- ISCA1: green, (biallelic; Multiple mitochondrial dysfunctions syndrome 5, MIM#	617613) PMID:32092383 PMID:30113620
- GLDN: green, (biallelic; Lethal congenital contracture syndrome 11 MIM#617194) PMID:27616481 PMID:32812332
- CHRNA1: green, (biallelic; Multiple pterygium syndrome, lethal type, MIM#253290; Myasthenic syndrome, congenital, 1B, fast-channel , MIM#608930) PMID:18806275 PMID:10195214
- MEFV: red, (biallelic; Familial Mediterranean fever, AR (MIM#249100))
- PIGV: green, (biallelic; Hyperphosphatasia with mental retardation syndrome 1, MIM# 239300, MONDO:0009398) PMID:21739589 PMID:20080219
- IARS2: green, (biallelic; Cataracts, growth hormone deficiency, sensory neuropathy, sensorineural hearing loss, and skeletal dysplasia, MIM#616007) PMID:30419932
- SURF1: green, (biallelic; Mitochondrial complex IV deficiency, nuclear type 1, MIM# 220110) PMID:19780766 PMID:23829769
- HPS1: green, (biallelic; Hermansky-Pudlak syndrome 1, MIM#203300) PMID:8896559 PMID:9497254
- PEX1: green, (biallelic; Peroxisome biogenesis disorder 1A (Zellweger), MIM#214100) PMID:20301621 PMID:9398847
- SLC25A1: green, (biallelic; Combined D-2- and L-2-hydroxyglutaric aciduria, 615182 (3); Myasthenic syndrome, congenital, 23, presynaptic, 618197 (3)) PMID:20301347 PMID:26870663
- PCDH12: green, (biallelic; Diencephalic-mesencephalic junction dysplasia syndrome 1 (MIM# 251280)) PMID:27164683 PMID:30178464
- PTH1R: green, (biallelic; Chondrodysplasia, Blomstrand type (MIM#215045); Eiken syndrome (MIM#600002)) PMID:15525660 PMID:17164305
- MLYCD: green, (biallelic; Malonyl-CoA decarboxylase deficiency, MIM#248360)
- AK2: green, (biallelic; Reticular dysgenesis MIM# 267500) PMID:19043416 PMID:19043417
- ATP8B1: green, (biallelic; Cholestasis, progressive familial intrahepatic 1, 211600 (3))
- DNAJC6: green, (biallelic; Parkinson disease 19, juvenile-onset, 615528 (3)) PMID:33983693 PMID:22563501
- ERCC2: green, (biallelic; Cerebrooculofacioskeletal syndrome 2, MIM# 610756; Trichothiodystrophy 1, photosensitive, MIM# 601675) PMID:20301571 PMID:32047639
- MPDZ: green, (biallelic; Hydrocephalus, congenital, 2, with or without brain or eye anomalies MIM#615219)
- SCARB2: green, (biallelic; Epilepsy, progressive myoclonic 4, with or without renal failure, MIM#254900) PMID:26677510 PMID:35346091
- IQCB1: green, (biallelic; Senior-Loken syndrome 5 MIM#609254) PMID:15723066 PMID:21220633
- LHX3: green, (biallelic; Pituitary hormone deficiency, combined, 3, MIM# 221750) PMID:30759489
- MFRP (membrane frizzled-related protein): green, (biallelic; Microphthalmia, isolated 5, MIM# 611040) PMID:17167404 PMID:18554571
- GDF5: green, (biallelic; Chondrodysplasia, Grebe type, 200700 (3)) PMID:33333243 PMID:20683927
- KIF1A (kinesin family member 1A): green, (biallelic; Spastic paraplegia 30, autosomal recessive, MIM#610357) PMID:22258533 PMID:21487076
- ALG2: red, (biallelic; Myasthenic syndrome, congenital, 14, with tubular aggregates, MIM# 616228; Congenital disorder of glycosylation, type Ii, MIM# 607906) PMID:23404334 PMID:24461433
- DGKE: green, (biallelic; Nephrotic syndrome, type 7, MIM# 615008) PMID:23274426 PMID:23542698
- PTPN23: green, (biallelic; Neurodevelopmental disorder and structural brain anomalies with or without seizures and spasticity, MIM# 618890) PMID:25558065 PMID:31395947
- FLNA: green, (x-linked; FG syndrome 2, MIM#300321; Frontometaphyseal dysplasia 1, MIM#305620) PMID:30089473 PMID:26471271
- RPL10: green, (x-linked; Intellectual developmental disorder, X-linked, syndromic, 35, MIM300998) PMID:25316788 PMID:26290468
- JUP (junction plakoglobin): green, (biallelic; Naxos disease MIM#601214) PMID:34587761
- TYMP: green, (biallelic; Mitochondrial DNA depletion syndrome 1 (MNGIE type), MIM#603041) PMID:9924029
- TTC21B: green, (biallelic; Short-rib thoracic dysplasia 4 with or without polydactyly, MIM #613819) PMID:21258341 PMID:25492405
- HPD: green, (biallelic; Tyrosinemia, type III, MIM#276710) PMID:10942115 PMID:23036342
- GCDH: green, (biallelic; Glutaric aciduria, type I, MIM#231670) PMID:31788423 PMID:37020324
- IQSEC2: green, (x-linked; Intellectual developmental disorder, X-linked 1	MIM#309530) PMID:33368194 PMID:20473311
- CDK5RAP2: green, (biallelic; Microcephaly 3, primary, autosomal recessive, MIM#604804) PMID:15793586 PMID:22887808
- MMACHC: green, (biallelic; Methylmalonic aciduria and homocystinuria, cblC type MIM#277400) PMID:20301503
- LIG4: green, (biallelic; LIG4 syndrome, MIM# 606593; DNA ligase IV deficiency, MONDO:0011686) PMID:16088910 PMID:9823897
- PDP1 (pyruvate dehydrogenase phosphatase catalytic subunit 1): green, (biallelic; Pyruvate dehydrogenase phosphatase deficiency,MIM#608782) PMID:15855260 PMID:31392110
- COX10 (cytochrome c oxidase assembly factor heme A:farnesyltransferase COX10): green, (biallelic; Mitochondrial complex IV deficiency, nuclear type 3, MIM# 619046) PMID:10767350 PMID:12928484
- SNX14: green, (biallelic; Spinocerebellar ataxia, autosomal recessive 20 MIM#616354) PMID:25439728 PMID:25848753
- MFN2: green, (biallelic; Charcot-Marie-Tooth disease, axonal, type 2A2B, MIM# 617087; Lipomatosis, multiple symmetric, with or without peripheral neuropathy, MIM# 151800) PMID:15064763 PMID:15549395
- SMARCAL1 (SNF2 related chromatin remodeling annealing helicase 1): green, (biallelic; Schimke immunoosseous dysplasia, MIM# 242900) PMID:31275356 PMID:29282041
- C6: red, (biallelic; C6 deficiency, 612446 (3)) PMID:31440263 PMID:23537992
- GLDC: green, (biallelic; Glycine encephalopathy, 605899 (3)) PMID:36817643 PMID:34513771
- CD40LG: green, (x-linked; Immunodeficiency, X-linked, with hyper-IgM, 308230 (3)) PMID:7679801 PMID:7679206
- ORC1: green, (biallelic; Meier-Gorlin syndrome 1, 224690 (3)) PMID:21358633 PMID:21358632
- LMAN1: green, (biallelic; Combined factor V and VIII deficiency, MIM#227300) PMID:23852824
- CNTNAP2: green, (biallelic; Pitt-Hopkins like syndrome 1 MIM#610042) PMID:16571880 PMID:19896112
- HEXA: green, (biallelic; Tay-Sachs disease, 272800 (3)) PMID:31388111 PMID:20301397
- HOGA1: red, (biallelic; Hyperoxaluria, primary, type III (MIM#613616)) PMID:20797690 PMID:21896830
